LRRTM2 (Homo sapiens): relations recorded in curated interaction databases

LRRTM2 interacts with ACTA2 (BioGRID) [PMID 26186194]; CNPY3 (IntAct/BioGRID) [PMID 26186194, 28514442, 33961781]; CNPY4 (IntAct/BioGRID) [PMID 26186194, 28514442, 33961781]; DAD1 (IntAct/BioGRID) [PMID 26186194, 28514442]; DCAF4 (BioGRID) [PMID 30945288]; DDX39A (BioGRID) [PMID 32393512]; GPC3 (IntAct/BioGRID) [PMID 26186194, 28514442, 33961781]; HNF4A (BIND) [PMID 14988562]; KCTD15 (BioGRID) [PMID 29665387]; LGR4 (IntAct/BioGRID) [PMID 28514442]; PDE3B (BioGRID) [PMID 26186194]; PTPRD (IntAct/BioGRID) [PMID 26186194, 28514442]; ST7 (BioGRID) [PMID 26186194]; TMEM120B (IntAct/BioGRID) [PMID 32296183]; TMEM38B (IntAct/BioGRID) [PMID 26186194, 28514442, 33961781]; TNF (IntAct/BioGRID) [PMID 32296183]; TOMM40 (BioGRID) [PMID 26186194]; TTI2 (BioGRID) [PMID 33961781]; TYW1 (BioGRID) [PMID 26186194].